microRNA set: NONMMUG026539
Species: Mus musculus
Database: miEAA, NPInter mature

microRNAs (7):
- mmu-miR-186-5p
- mmu-miR-30a-5p
- mmu-miR-30b-5p
- mmu-miR-30c-5p
- mmu-miR-30d-5p
- mmu-miR-30e-5p
- mmu-miR-493-3p
